Organism: Mus musculus
Source: miEAA, miRBase Seed family mature

microRNAs (1):
- mmu-miR-5626-5p

microRNA set: CCCCAUC
